Organism: Bos taurus
Source: Gene Ontology annotations
Aspect: biological process
Evidence codes: IEA electronic annotation

Genes annotated directly (2):
- LOC112441543 (natural resistance-associated macrophage protein 2-like): involved in, IEA
- SLC11A2 (solute carrier family 11 member 2): involved in, IEA

GO term: lead ion transport
The directed movement of lead (Pb) ions into, out of or within a cell, or between cells, by means of some agent such as a transporter or pore.
Identifier: GO:0015692
Parent terms: is a metal ion transport
